protein-containing complex destabilizing activity
Mus musculus, Gene Ontology annotations

A molecular function that involves direct binding to one of the subunits of a protein-containing complex and promoting the dissociation of one or many subunits. This often happens by changing the conformation of the protein being bound, which decreases its affinity for the rest of the complex.

Identifier: GO:0140776
Parent terms: is a molecular_function
Child terms with annotated genes: actin filament severing activity (3); ATP-dependent protein disaggregase activity (6); microtubule destabilizing activity (7)
Aspect: molecular function
Evidence codes: IBA biological aspect of ancestor; IDA direct assay; IEA electronic annotation; ISO sequence orthology; ISS sequence or structural similarity

Genes annotated directly (4):
- Notum (notum palmitoleoyl-protein carboxylesterase): enables, IDA PMID:25771893; IBA
- Fignl1 (fidgetin-like 1): enables, IDA (has input Dmc1; part of DNA recombinase disassembly; part of double-strand break repair involved in meiotic recombination) PMID:37891173; IDA (has input Rad51; part of DNA recombinase disassembly; part of regulation of double-strand break repair via homologous recombination) PMID:39636933; IEA; ISO
- Pcsk1n (proprotein convertase subtilisin/kexin type 1 inhibitor): enables, IDA PMID:24102330; IDA (has input Snca) PMID:27457957; IEA
- Mpo (myeloperoxidase): enables, ISS (has input nucleosome; part of nucleosome disassembly; part of neutrophil extracellular trap formation; part of neutrophil-mediated killing of bacterium; occurs in nucleus); IEA; ISO

Further genes annotated to more specific terms (15):
- Dstn (destrin)
- Clpb (ClpB caseinolytic peptidase B)
- Vps4a (vacuolar protein sorting 4A)
- Hspa8 (heat shock protein family A (Hsp70) member 8)
- Fignl2 (fidgetin-like 2)
- Spast (spastin)
- Hspa1b (heat shock protein family A (Hsp70) member 1B)
- Hspa1a (heat shock protein family A (Hsp70) member 1A)
- Katnal1 (katanin p60 subunit A-like 1)
- Katna1 (katanin p60 (ATPase-containing) subunit A1)
- Cfl1 (cofilin 1, non-muscle)
- Nsf (N-ethylmaleimide sensitive fusion protein)
- Fign (fidgetin)
- Katnal2 (katanin p60 subunit A-like 2)
- Cfl2 (cofilin 2, muscle)
